GO term: CTP synthase activity
Species: Xenopus laevis
Database: Gene Ontology annotations
Description: Catalysis of the reaction: ATP + UTP + glutamine + H20= ADP + phosphate + CTP + glutamate.
Identifier: GO:0003883
Parent terms: is a ligase activity, forming carbon-nitrogen bonds
Aspect: molecular function
Evidence codes: IEA electronic annotation; ISS sequence or structural similarity

Genes annotated directly (3):
- ctps1.L (CTP synthase 1 L homeolog): enables, IEA; ISS
- ctps1.S (CTP synthase 1 S homeolog): enables, IEA; ISS
- ctps2.L (CTP synthase 2 L homeolog): enables, IEA
